microRNA set: propionyl-CoA catabolic process (GO:1902859)
Species: Homo sapiens
Database: miEAA, GO Annotations indirect mature

microRNAs (82):
hsa-let-7e-5p, hsa-miR-1273h-5p, hsa-miR-142-3p, hsa-miR-1827, hsa-miR-1910-3p, hsa-miR-194-5p, hsa-miR-197-5p, hsa-miR-204-5p, hsa-miR-211-5p, hsa-miR-214-5p, hsa-miR-24-3p, hsa-miR-2467-3p, hsa-miR-30b-3p, hsa-miR-30c-1-3p, hsa-miR-30c-2-3p, hsa-miR-3122, hsa-miR-3132, hsa-miR-3171, hsa-miR-3190-5p, hsa-miR-3192-3p, hsa-miR-3529-5p, hsa-miR-3612, hsa-miR-3689a-3p, hsa-miR-3689b-3p, hsa-miR-3689c,
hsa-miR-379-3p, hsa-miR-379-5p, hsa-miR-3913-5p, hsa-miR-3926, hsa-miR-3938, hsa-miR-411-3p, hsa-miR-4284, hsa-miR-4464, hsa-miR-4470, hsa-miR-4502, hsa-miR-450a-1-3p, hsa-miR-4514, hsa-miR-4524b-3p, hsa-miR-4649-3p, hsa-miR-4692, hsa-miR-4695-5p, hsa-miR-4722-5p, hsa-miR-4748, hsa-miR-4755-5p, hsa-miR-4762-3p, hsa-miR-4768-3p, hsa-miR-4780, hsa-miR-4786-5p, hsa-miR-4804-3p, hsa-miR-5006-3p,
hsa-miR-548ac, hsa-miR-548as-3p, hsa-miR-548bb-3p, hsa-miR-548d-3p, hsa-miR-548h-3p, hsa-miR-548s, hsa-miR-548z, hsa-miR-590-3p, hsa-miR-623, hsa-miR-627-3p, hsa-miR-650, hsa-miR-6511a-5p, hsa-miR-6511b-5p, hsa-miR-6513-5p, hsa-miR-6514-3p, hsa-miR-6755-5p, hsa-miR-6758-5p, hsa-miR-6779-5p, hsa-miR-6780a-5p, hsa-miR-6780b-3p, hsa-miR-6788-5p, hsa-miR-6808-5p, hsa-miR-6811-3p, hsa-miR-6811-5p, hsa-miR-6847-3p,
hsa-miR-6849-3p, hsa-miR-6856-5p, hsa-miR-6893-5p, hsa-miR-7162-3p, hsa-miR-887-5p, hsa-miR-940, hsa-miR-942-3p
